# 'de novo' UMP biosynthetic process

Organism: Candida tropicalis MYA-3404
Source: Gene Ontology annotations
Aspect: biological process
Evidence codes: IEA electronic annotation

The chemical reactions and pathways resulting in the formation of UMP, uridine monophosphate, starting with the synthesis of (S)-dihydroorotate from bicarbonate; UMP biosynthesis may either occur via reduction by quinone, NAD+ or oxygen.

Genes annotated directly (1):
- URA3 (orotidine-5'-phosphate decarboxylase): acts upstream of or within, IEA

Identifier: GO:0044205
Synonyms: 'de novo' UMP biosynthesis
Parent terms: is a UMP biosynthetic process
